# mmu-miR-138-5p

Organism: Mus musculus
Source: RegNetwork

Targets (553):
4931406H21Rik, 5031439G07Rik, 6820408C15Rik, 9630014M24Rik, Acp7, Acvr2a, Adam18, Adamtsl3, Adcy1, Adcyap1r1, Adgrl1, Adgrl3, Aebp2, Afap1, Ago4, Ahcyl2, Ahdc1, Aldh1a2, Amotl2, Ank1, Ank2, Ankrd13b, Ankrd16, Ankrd44, Ankrd54,
Anxa6, Ap5s1, Apbb2, Aplf, Arel1, Arfgef2, Arfip2, Arhgef3, Arl13a, Arl4c, Arl5b, Armc9, Armcx2, Arrdc3, Aspscr1, Atp11c, Atp6v1a, Atp8a1, AU019823, Baz1b, BC003331, Bcas3, Bcl11a, Bcl11b, Bhlhe40,
Bivm, Bltp3a, Bnc1, Bnip3l, Btbd7, Btg1, Bud31, Bysl, C1galt1, C2cd2l, C77370, Ca11, Cacna1e, Cacna1g, Calb2, Caln1, Casr, Catsper4, Cbfa2t2, Cbx1, Ccne1, Ccnl2, Cd2ap, Cd83, Cd96,
Cdh2, Cdk19, Cdkal1, Cecr2, Celf5, Chd6, Chm, Chmp7, Chpf, Chst3, Clasp2, Cldn12, Cldn2, Clmp, Clvs1, Cnot8, Cnot9, Col15a1, Coq9, Corin, Cotl1, Creb1, Crispld2, Crtc2, Cryzl1,
Csmd2, Csnk2a2, Cstdc2, Cstf1, Ctdspl2, Ctsk, Ctu2, Cul2, Daam2, Dach1, Dchs1, Dcp1a, Dcun1d4, Dcx, Defa20, Defa21, Defa22, Defb25, Dek, Dennd1a, Depdc5, Derl1, Desi2, Dgkg, Dgkk,
Diablo, Dip2c, Dnah9, Dnajc5g, Dnmt3a, Dtx1, Dtx4, Dusp13, Dvl2, Ebf2, Edf1, Edrf1, Efcab5, Efnb3, Egflam, Ehmt1, Eid1, Eif4ebp1, Elf2, Elfn2, Elmod3, Elof1, Elovl3, Emb, Enkd1,
Eno1, Epas1, Epha8, Eppin, Eri1, Erp44, Esrrb, Etv3, Exoc7, Ezh2, F3, Fabp3, Fabp9, Fam78b, Fanca, Fancd2os, Fbxo46, Fbxo9, Fcgr4, Fem1c, Fermt2, Fmo2, Fosl2, Foxc1, Foxn1,
Foxp4, Frmd4a, Frmd5, Fut4, Fyco1, Gatad2a, Gfpt2, Gid4, Git1, Gja5, Gkap1, Glcci1, Gm11437, Gm815, Gnai2, Gng2, Gpatch2l, Gpd2, Gphn, Gpr3, Gpx7, Gstt1, H3f3b, Hand2, Hectd2,
Hif1an, Hif3a, Hira, Hmgxb4, Hnf1b, Hspa4l, Ift122, Igf2bp2, Ikbke, Il1b, Ilf3, Impact, Ing1, Inhbb, Ino80, Inpp4a, Inpp5f, Itga5, Jarid2, Jazf1, Jmjd1c, Jmjd8, Josd1, Kank1, Kat6a,
Kbtbd4, Kcnc1, Kcnh1, Kcnma1, Kdm6b, Khk, Kif14, Kif21b, Kif26a, Klf11, Klhl12, Klhl25, Klhl42, Kmt2c, Kmt5b, Knop1, Kpna6, Krt71, Krt79, Ky, L3mbtl3, Laptm5, Larp6, Leng8, Lhfpl3,
Lhfpl4, Limch1, Limk1, Lin52, Lman1, Lrch4, Lrrc36, Lrrtm4, Lsm11, Lsm14a, Luc7l, Luzp1, Ly6h, Lypla1, Lzts3, Macf1, Mad2l1, Man2a1, Map2k7, Map3k11, Map3k2, Mapk6, Mapre1, Marchf9, Marcks,
Mbtps2, Mcu, Mecp2, Mex3a, Mfap3, Mgat5b, Mief2, Mier2, Mier3, Mllt6, Mlxip, Mocs1, Mov10, Mrps23, Mtf2, Myo1d, Myoz1, Nbea, Ndor1, Neurod1, Nf2, Nfia, Nfib, Nfix, Nlgn2,
Nnat, Nol9, Nova1, Nppc, Nptx1, Nr1d2, Nr6a1, Nrk, Nrxn2, Nsd3, Nsmf, Oas3, Ocel1, P3h1, P4htm, Pak4, Pank2, Papola, Pappa, Pard3, Pcdh11x, Pcdh15, Pcnx1, Pde3a, Pde7b,
Pdik1l, Peli3, Per1, Pfn2, Phactr4, Phf21a, Phox2b, Pigyl, Pip5kl1, Plagl2, Plch2, Plekhb1, Plppr1, Plxna4, Plxnb1, Plxnb2, Pmis2, Pnisr, Ppard, Ppp1ca, Ppp1r3c, Ppp6r3, Pramel17, Prdm2, Prdx3,
Prkch, Pros1, Prpf40a, Prpf4b, Prph, Prrc2b, Prrt4, Psd, Psd2, Psmf1, Ptk2, Ptp4a1, Ptp4a2, Ptpn11, Ptpn2, Pxk, Rab3gap1, Raly, Rara, Rasgef1c, Rassf2, Raver1, Rb1cc1, Rbm27, Rcan2,
Reep4, Rela, Relch, Reln, Rgr, Rhobtb1, Rhoc, Riox1, Rmnd5a, Rnf222, Rnf38, Robo3, Rock2, Rps6ka1, Rps6kl1, Rsf1, Rtraf, Rundc3a, Sack1g, Samd9l, Scai, Scgb3a2, Scn1b, Scn3b, Scn8a,
Scrt1, Sec31b, Seh1l, Sel1l, Sema4c, Senp1, Senp5, Septin11, Septin3, Septin4, Septin6, Serpina3b, Sez6, Sez6l2, Sfi1, Sfswap, Sh2d5, Sh3gl2, Sh3kbp1, Shfl, Sin3a, Sirt1, Slc16a2, Slc17a7, Slc20a1,
Slc25a28, Slc25a36, Slc35f1, Slc36a1, Slc38a1, Slc39a7, Slc44a1, Slc4a8, Slc6a17, Slc6a8, Slc8a1, Slco3a1, Slx4, Smarca4, Smg1, Smurf1, Snap25, Sncb, Snrnp27, Sorbs2, Sowahb, Sox12, Spata18, Spdya, Speg,
Spen, Sptb, Srgap2, Srgap3, Srrm4, Srsf6, St3gal3, Stag1, Stam, Stk4, Stxbp5, Supt5, Sv2a, Sys1, Tcf12, Tcf4, Tent4a, Tesk1, Tet2, Tex24, Tex264, Tex35, Tgm2, Thada, Thap11,
Thop1, Thrap3, Thrb, Tie1, Timm17a, Tiparp, Tjp1, Tmem132a, Tmem178b, Tmem198, Tmem253, Tmem40, Tmie, Tmod2, Tmprss11f, Tmtc4, Tmub2, Tnrc6b, Tpm4, Tram1, Trappc11, Trp53, Trp53inp2, Trps1, Tsr1,
Tssk4, Ttc14, Ttll12, Tulp4, Ube2d3, Ube2q1, Ube2v1, Ubp1, Uck2, Uimc1, Unc5a, Unc5d, Upf2, Usp10, Usp14, Usp39, Usp47, Vapb, Vav1, Vcan, Vdac2, Vezf1, Vim, Vps11, Vstm2l,
Vtcn1, Vwc2l, Wrn, Ybx2, Ypel4, Zbtb4, Zbtb44, Zc3h7b, Zcchc14, Zdhhc1, Zdhhc5, Zdhhc8, Zeb2, Zer1, Zfat, Zfhx4, Zfp106, Zfp148, Zfp280c, Zfp292, Zfp36l2, Zfp385a, Zfp467, Zfp518a, Zfp536,
Zfp879, Zfpm2, Zmynd11
